Gene set: timp3
Organism: Homo sapiens
Source: Harmonizome dataset GeneRIF Biological Term Annotations
Set type: biological term
Association: gene-biological term associations from literature-supported statements describing functions of genes
Measurement: association by literature curation
TIMP metallopeptidase inhibitor 3. This gene belongs to the TIMP gene family. The proteins encoded by this gene family are inhibitors of the matrix metalloproteinases, a group of peptidases involved in degradation of the extracellular matrix (ECM). Expression of this gene is induced in response to mitogenic stimulation and this netrin domain-containing protein is localized to the ECM. Mutations in this gene have been associated with the autosomal dominant disorder Sorsby's fundus dystrophy. [provided by RefSeq, Jul 2008] (NCBI Entrez Gene Database, 7078)

Genes (78):
ABCA1, ADAM17, ADAM9, ADAMTS1, ADAMTS15, ADAMTS4, ADAMTS5, ADAMTS9, AGTR2, AKR1B10, BEX2, BRAF, CADM1, CCNA1, CD44, CDH1, CDH13, CDKN1A, CDKN2A, CYP19A1, DAPK1, DDX3X, EFEMP1, EZH2, FADS1,
FASLG, FOXO1, HIF1A, IL10, IL6, IRS2, ITGA7, KMT2A, MET, MGMT, MIR181A1, MIR181A2, MIR21, MIR221, MIR222, MIR98, MMP1, MMP12, MMP14, MMP2, MMP3, MMP9, MTHFR, NPS, NPSR1,
PDCD4, PGR, PGRMC1, PLAU, PTEN, PTGER2, PTGER4, RARB, RASSF1, RECK, SIRT1, SLC5A8, SMAD3, SP1, SRPRB, STAT1, TGFB1, THBS1, TIMP1, TIMP2, TIMP3, TIMP4, TNF, TNFSF10, TP53,
VCAN, VEGFA, VEGFB
